Organism: Homo sapiens
Source: Human Protein Atlas (part 1 of 2)

Genes (646):
- A1CF: (cell type enhanced, 26064718.7 Intensity)
- AADAC: (cell type enriched, 146490171.3 Intensity)
- AADAT: (cell type enriched, 45208791.0 Intensity)
- AASS: (cell type enhanced, 186940877.8 Intensity)
- ABAT: (group enriched, 950686661.8 Intensity)
- ABCA10: (cell type enriched, 563710.9 Intensity)
- ABCA6 (ATP binding cassette subfamily A member 6): (cell type enriched, 20028451.5 Intensity)
- ABCB11: (cell type enriched, 34620290.9 Intensity)
- ABCB4: (cell type enriched, 6852608.8 Intensity)
- ABCB5: (cell type enriched, 1106920.0 Intensity)
- ABCC2: (cell type enhanced, 13276556.4 Intensity)
- ABCC3: (group enriched, 1957607.5 Intensity)
- ABCC6: (group enriched, 2224478.9 Intensity)
- ABCG5: (cell type enriched, 36767.7 Intensity)
- ABCG8: (cell type enriched, 504386.9 Intensity)
- ABHD14B: (cell type enhanced, 165800172.4 Intensity)
- ABHD15: (group enriched, 2710811.5 Intensity)
- ABHD2: (group enriched, 90598.7 Intensity)
- ABHD3 (abhydrolase domain containing 3, phospholipase): (group enriched, 431681.5 Intensity)
- ABHD5: (cell type enhanced, 1511850.1 Intensity)
- ACAA1: (group enriched, 227674697.3 Intensity)
- ACAA2: (cell type enhanced, 1772071826.8 Intensity)
- ACACB: (cell type enriched, 117963719.8 Intensity)
- ACAD11 (acyl-CoA dehydrogenase family member 11): (group enriched, 90505429.4 Intensity)
- ACADS: (cell type enhanced, 305921834.7 Intensity)
- ACADSB: (cell type enhanced, 714879749.1 Intensity)
- ACAT2: (cell type enhanced, 87053865.2 Intensity)
- ACBD4: (group enriched, 147426.8 Intensity)
- ACBD5: (cell type enhanced, 21554898.4 Intensity)
- ACMSD: (group enriched, 1910431.2 Intensity)
- ACOT12: (group enriched, 26496547.8 Intensity)
- ACOT4: (cell type enhanced, 2106912.5 Intensity)
- ACOX1: (group enriched, 110756926.2 Intensity)
- ACOX2: (cell type enhanced, 180245781.4 Intensity)
- ACSL1: (cell type enhanced, 1043235457.5 Intensity)
- ACSL5: (group enriched, 77940581.3 Intensity)
- ACSM2A: (cell type enhanced, 34064531.4 Intensity)
- ACSM2B: (group enriched, 456281587.0 Intensity)
- ACSM3: (group enriched, 35939509.9 Intensity)
- ACSM5: (cell type enriched, 122606294.7 Intensity)
- ACSS2 (acyl-CoA synthetase short chain family member 2): (cell type enhanced, 39813888.6 Intensity)
- ACSS3: (group enriched, 109545408.1 Intensity)
- ADGRG6: (group enriched, 5055.8 Intensity)
- ADH1A: (group enriched, 93035541.5 Intensity)
- ADH1B: (cell type enriched, 3851244173.0 Intensity)
- ADH1C: (cell type enriched, 361253136.7 Intensity)
- ADH4: (cell type enriched, 1735566372.6 Intensity)
- ADH6: (cell type enriched, 376021840.9 Intensity)
- ADH7: (cell type enriched, 2420136.0 Intensity)
- ADHFE1 (alcohol dehydrogenase iron containing 1): (cell type enhanced, 73825999.7 Intensity)
- ADI1: (cell type enhanced, 18842463.7 Intensity)
- ADK: (cell type enhanced, 37118448.4 Intensity)
- AGL: (group enriched, 742433693.6 Intensity)
- AGMO: (cell type enriched, 3807345.7 Intensity)
- AGXT: (cell type enriched, 1233187262.1 Intensity)
- AGXT2: (group enriched, 103051478.6 Intensity)
- AIG1: (group enriched, 236403.4 Intensity)
- AKR1A1: (group enriched, 542668594.8 Intensity)
- AKR1C1: (cell type enriched, 340616.2 Intensity)
- AKR1C2: (cell type enriched, 175244587.9 Intensity)
- AKR1C3: (group enriched, 155732840.6 Intensity)
- AKR1C4 (aldo-keto reductase family 1 member C4): (cell type enriched, 267166740.7 Intensity)
- AKR1D1: (group enriched, 165754207.1 Intensity)
- AKR7A3: (group enriched, 392585917.2 Intensity)
- ALAD: (cell type enhanced, 259634023.5 Intensity)
- ALAS1: (group enriched, 734834.6 Intensity)
- ALDH1A1: (cell type enhanced, 1621512379.1 Intensity)
- ALDH1A2: (group enriched, 29786628.8 Intensity)
- ALDH1B1: (cell type enhanced, 163145412.6 Intensity)
- ALDH1L1: (group enriched, 1111111536.2 Intensity)
- ALDH1L2: (cell type enhanced, 575364097.7 Intensity)
- ALDH2: (cell type enhanced, 2683979937.1 Intensity)
- ALDH3A2: (cell type enhanced, 172766362.3 Intensity)
- ALDH5A1: (cell type enhanced, 193906621.2 Intensity)
- ALDH8A1 (aldehyde dehydrogenase 8 family member A1): (group enriched, 228175285.9 Intensity)
- ALDOB: (group enriched, 1422467724.6 Intensity)
- AMDHD1: (cell type enriched, 38916883.8 Intensity)
- AMT (aminomethyltransferase): (cell type enhanced, 35600409.7 Intensity)
- ANGPTL3: (group enriched, 3262858.3 Intensity)
- AOX1: (cell type enriched, 557203147.8 Intensity)
- APOA5: (group enriched, 798242.0 Intensity)
- APOL6: (group enriched, 91342.9 Intensity)
- AQP9: (cell type enriched, 1137716.5 Intensity)
- AR: (cell type enhanced, 264735.0 Intensity)
- ARG1: (cell type enriched, 1019540010.3 Intensity)
- ARSD: (cell type enhanced, 2352187.0 Intensity)
- ARSL: (group enriched, 21722812.8 Intensity)
- AS3MT: (cell type enhanced, 2054576.0 Intensity)
- ASB9: (cell type enhanced, 3220827.1 Intensity)
- ASGR1: (cell type enriched, 66386714.1 Intensity)
- ASGR2: (cell type enriched, 16946745.5 Intensity)
- ASL: (cell type enhanced, 690095481.1 Intensity)
- ASPDH (aspartate dehydrogenase domain containing): (group enriched, 149212846.8 Intensity)
- ASPG: (group enriched, 16256638.7 Intensity)
- ASS1: (group enriched, 1541966505.4 Intensity)
- ATP11C (ATPase phospholipid transporting 11C (ATP11C blood group)): (group enriched, 3427237.9 Intensity)
- ATP7A: (cell type enriched, 19954800.4 Intensity)
- ATP7B: (cell type enhanced, 384880.7 Intensity)
- ATRIP: (group enriched, 561810.3 Intensity)
- BAAT: (cell type enriched, 287995866.0 Intensity)
- BCKDK: (cell type enhanced, 10944459.8 Intensity)
- BCO2: (cell type enhanced, 27964441.7 Intensity)
- BDH1: (cell type enhanced, 202851884.8 Intensity)
- BHMT: (group enriched, 1194565106.8 Intensity)
- BHMT2: (group enriched, 55737075.4 Intensity)
- BID: (cell type enhanced, 5035647.8 Intensity)
- BOK: (group enriched, 3321966.5 Intensity)
- BRWD1: (group enriched, 3308260.6 Intensity)
- BTBD2: (cell type enhanced, 1518844.1 Intensity)
- C19orf47: (cell type enhanced, 785545.0 Intensity)
- C1RL: (cell type enhanced, 1446872.4 Intensity)
- C2orf72: (cell type enriched, 7968090.9 Intensity)
- C6orf120: (group enriched, 1622103.6 Intensity)
- CA14: (group enriched, 6059396.4 Intensity)
- CA5A: (cell type enriched, 3748009.2 Intensity)
- CALML4: (group enriched, 2861552.3 Intensity)
- CARHSP1: (cell type enhanced, 54480385.2 Intensity)
- CAT: (cell type enhanced, 1418977182.5 Intensity)
- CBS: (group enriched, 115863596.6 Intensity)
- CCBE1: (cell type enhanced, 93037.9 Intensity)
- CCDC171: (cell type enriched, 491701.2 Intensity)
- CCT6B (chaperonin containing TCP1 subunit 6B): (group enriched, 138296.5 Intensity)
- CDA: (group enriched, 1512333.9 Intensity)
- CDO1: (cell type enriched, 456851.0 Intensity)
- CEP350: (cell type enriched, 17141765.2 Intensity)
- CERS2: (cell type enhanced, 6998432.1 Intensity)
- CERS4: (cell type enhanced, 2559327.9 Intensity)
- CES1: (cell type enriched, 1947567436.2 Intensity)
- CES2: (group enriched, 234571720.9 Intensity)
- CES3: (group enriched, 3223623.8 Intensity)
- CFHR3: (cell type enriched, 21758285.7 Intensity)
- CHAC2: (group enriched, 385503.0 Intensity)
- CHMP1B: (cell type enhanced, 1523987.5 Intensity)
- CHORDC1: (cell type enhanced, 8203698.3 Intensity)
- CHST7: (group enriched, 11811.2 Intensity)
- CIAO2A: (cell type enhanced, 3620381.8 Intensity)
- CIDEB: (cell type enriched, 4002050.1 Intensity)
- CILP: (group enriched, 32188628.7 Intensity)
- CLEC1B: (cell type enriched, 379697.8 Intensity)
- CLRN3: (group enriched, 847279.9 Intensity)
- CMBL: (group enriched, 426836222.2 Intensity)
- CMPK1: (cell type enhanced, 106065413.5 Intensity)
- CMTM8: (group enriched, 482603.8 Intensity)
- CNDP1: (group enriched, 921958.8 Intensity)
- COL5A3: (cell type enhanced, 9424438.1 Intensity)
- COLEC11: (cell type enriched, 2756962.0 Intensity)
- COMT: (cell type enhanced, 12771197.7 Intensity)
- COQ4: (cell type enhanced, 899673.2 Intensity)
- COX20: (cell type enhanced, 8376732.5 Intensity)
- CPOX: (group enriched, 22953909.8 Intensity)
- CPPED1: (cell type enhanced, 13172169.6 Intensity)
- CPS1: (cell type enriched, 11367000368.8 Intensity)
- CREBZF: (cell type enriched, 704770.8 Intensity)
- CROT: (cell type enhanced, 2307051.2 Intensity)
- CRY2: (group enriched, 1948550.7 Intensity)
- CTH (cystathionine gamma-lyase): (cell type enhanced, 142270561.1 Intensity)
- CYB5A: (cell type enhanced, 499166551.5 Intensity)
- CYP1A2: (cell type enriched, 252694396.4 Intensity)
- CYP27A1: (group enriched, 146371933.7 Intensity)
- CYP2A6: (cell type enriched, 393926313.8 Intensity)
- CYP2B6: (cell type enriched, 21628049.5 Intensity)
- CYP2C18 (cytochrome P450 family 2 subfamily C member 18): (group enriched, 489219.5 Intensity)
- CYP2C19: (cell type enriched, 6586902.3 Intensity)
- CYP2C8: (cell type enriched, 137245946.9 Intensity)
- CYP2C9: (cell type enriched, 390708702.0 Intensity)
- CYP2D6: (cell type enriched, 225669985.9 Intensity)
- CYP2E1: (cell type enriched, 212939335.5 Intensity)
- CYP2J2: (group enriched, 3633804.4 Intensity)
- CYP39A1 (cytochrome P450 family 39 subfamily A member 1): (group enriched, 214559.5 Intensity)
- CYP3A4: (cell type enriched, 197399118.3 Intensity)
- CYP3A5 (cytochrome P450 family 3 subfamily A member 5): (cell type enriched, 42965866.5 Intensity)
- CYP3A7: (cell type enriched, 2301878.4 Intensity)
- CYP4A11: (group enriched, 200682842.9 Intensity)
- CYP4A22: (group enriched, 195256.8 Intensity)
- CYP4F11: (cell type enriched, 7752096.4 Intensity)
- CYP4F12 (cytochrome P450 family 4 subfamily F member 12): (cell type enriched, 8493711.4 Intensity)
- CYP4F2: (cell type enriched, 57642577.3 Intensity)
- CYP4F3: (group enriched, 81823862.8 Intensity)
- CYP4V2: (cell type enriched, 4560050.9 Intensity)
- CYP51A1: (cell type enhanced, 28171853.7 Intensity)
- CYP7A1: (cell type enriched, 564451.1 Intensity)
- CYP8B1: (cell type enriched, 95164275.3 Intensity)
- DAO: (group enriched, 55666148.8 Intensity)
- DAPK1: (cell type enhanced, 4590625.6 Intensity)
- DCAF11: (cell type enhanced, 12672175.5 Intensity)
- DCXR: (group enriched, 1629513329.7 Intensity)
- DDT: (cell type enhanced, 253344530.9 Intensity)
- DECR2: (group enriched, 45301397.5 Intensity)
- DENND10: (cell type enhanced, 1268665.3 Intensity)
- DEPDC7: (group enriched, 306607.7 Intensity)
- DGAT2 (diacylglycerol O-acyltransferase 2): (cell type enriched, 397261.5 Intensity)
- DHCR24: (cell type enriched, 22183825.8 Intensity)
- DHCR7: (cell type enhanced, 21586854.0 Intensity)
- DHFR: (cell type enhanced, 1978962.1 Intensity)
- DHPS: (cell type enhanced, 282628.1 Intensity)
- DHRS1: (group enriched, 45307672.8 Intensity)
- DHRS3: (cell type enhanced, 5691909.1 Intensity)
- DHX34: (cell type enhanced, 4964502.7 Intensity)
- DIO1: (group enriched, 2883649.4 Intensity)
- DMGDH: (cell type enhanced, 441939040.2 Intensity)
- DNAH17 (dynein axonemal heavy chain 17): (cell type enhanced, 314556.2 Intensity)
- DNAJC25: (cell type enhanced, 3133247.6 Intensity)
- DPYD: (cell type enhanced, 22164625.7 Intensity)
- DPYS: (group enriched, 195859527.7 Intensity)
- EBP: (cell type enhanced, 28160409.6 Intensity)
- ECD: (group enriched, 396581.2 Intensity)
- ECHDC2: (group enriched, 174544944.0 Intensity)
- ECHS1: (cell type enhanced, 491764558.3 Intensity)
- EHHADH (enoyl-CoA hydratase and 3-hydroxyacyl CoA dehydrogenase): (group enriched, 949667810.1 Intensity)
- EHMT1: (cell type enhanced, 1332846.7 Intensity)
- ELOVL6: (cell type enriched, 51507.3 Intensity)
- ENTPD5: (group enriched, 94252829.1 Intensity)
- EPHX1: (cell type enhanced, 2339802389.9 Intensity)
- EPHX2: (cell type enhanced, 234646214.7 Intensity)
- ESPN: (group enriched, 2333777.9 Intensity)
- ESRP2: (cell type enhanced, 6530836.9 Intensity)
- ESRRB: (cell type enhanced, 565717.6 Intensity)
- ETNPPL: (group enriched, 5506852.2 Intensity)
- EXOC3L4: (cell type enhanced, 6421944.1 Intensity)
- F10: (group enriched, 368256.6 Intensity)
- F7 (coagulation factor VII): (cell type enhanced, 7225425.4 Intensity)
- FABP1: (cell type enriched, 1503753216.9 Intensity)
- FADD: (cell type enhanced, 1382419.9 Intensity)
- FADS1: (group enriched, 188585.5 Intensity)
- FAH: (group enriched, 138801821.5 Intensity)
- FAHD2A: (cell type enhanced, 110187864.3 Intensity)
- FAM13A (family with sequence similarity 13 member A): (cell type enhanced, 3598375.4 Intensity)
- FAM20A: (group enriched, 176560.4 Intensity)
- FAM217B: (group enriched, 36325.7 Intensity)
- FAS: (cell type enhanced, 250685.4 Intensity)
- FASN: (cell type enriched, 2583431982.3 Intensity)
- FBN3: (cell type enhanced, 8835717.8 Intensity)
- FBP1: (group enriched, 214347545.6 Intensity)
- FCGR3A: (group enriched, 1086033.1 Intensity)
- FDPS: (cell type enhanced, 71098066.2 Intensity)
- FDX1 (ferredoxin 1): (cell type enhanced, 5743749.4 Intensity)
- FGFR4: (group enriched, 8181.7 Intensity)
- FGGY: (cell type enhanced, 30416330.2 Intensity)
- FMO2: (cell type enriched, 2108743.0 Intensity)
- FMO3: (cell type enriched, 304336683.1 Intensity)
- FMO4: (cell type enhanced, 12004149.6 Intensity)
- FMO5: (cell type enriched, 180105681.3 Intensity)
- FTCD: (cell type enhanced, 1139739897.6 Intensity)
- FUOM: (cell type enhanced, 10492813.3 Intensity)
- G6PC1: (group enriched, 256616.7 Intensity)
- GALE (UDP-galactose-4-epimerase): (cell type enhanced, 15564598.8 Intensity)
- GALK1: (group enriched, 415701497.5 Intensity)
- GALT: (cell type enhanced, 54741883.7 Intensity)
- GAS2L1: (group enriched, 24566666.3 Intensity)
- GBE1: (cell type enhanced, 616914787.8 Intensity)
- GCDH (glutaryl-CoA dehydrogenase): (cell type enhanced, 89956103.9 Intensity)
- GCGR (glucagon receptor): (group enriched, 6017.6 Intensity)
- GCHFR: (cell type enhanced, 7162681.1 Intensity)
- GCK: (cell type enriched, 15115941.7 Intensity)
- GCLC: (cell type enhanced, 62155483.6 Intensity)
- GCSH: (group enriched, 349698.3 Intensity)
- GFOD2: (cell type enhanced, 665528.1 Intensity)
- GGCX: (group enriched, 9037326.2 Intensity)
- GGT5 (gamma-glutamyltransferase 5): (cell type enhanced, 24909540.6 Intensity)
- GJB1: (group enriched, 3962979.7 Intensity)
- GLDC: (group enriched, 269612702.3 Intensity)
- GLOD5: (group enriched, 1255359.1 Intensity)
- GLS2: (cell type enriched, 26421046.0 Intensity)
- GLTPD2: (group enriched, 4948821.9 Intensity)
- GLUD1: (cell type enhanced, 2707777448.9 Intensity)
- GLUL: (group enriched, 36920147.3 Intensity)
- GLYAT: (cell type enhanced, 390251655.8 Intensity)
- GLYCTK (glycerate kinase): (cell type enriched, 49897372.6 Intensity)
- GMPPA: (group enriched, 33493354.0 Intensity)
- GNE: (cell type enriched, 273540941.2 Intensity)
- GNMT: (group enriched, 139357953.9 Intensity)
- GNPNAT1: (group enriched, 6433515.7 Intensity)
- GOLT1A: (cell type enriched, 35047.9 Intensity)
- GON7: (cell type enhanced, 142900.6 Intensity)
- GPAM: (cell type enriched, 16519997.1 Intensity)
- GPD1: (group enriched, 359965455.3 Intensity)
- GPT: (group enriched, 71683263.6 Intensity)
- GRB14: (group enriched, 4672323.2 Intensity)
- GRHL1: (cell type enhanced, 250071.3 Intensity)
- GRHPR: (cell type enhanced, 576551013.3 Intensity)
- GSTA1 (glutathione S-transferase alpha 1): (group enriched, 767277198.1 Intensity)
- GSTA2: (group enriched, 98080173.0 Intensity)
- GSTA3: (group enriched, 5308368.5 Intensity)
- GSTO1: (cell type enhanced, 354711499.7 Intensity)
- GSTZ1: (cell type enriched, 57024817.1 Intensity)
- GUCD1: (group enriched, 887457.0 Intensity)
- GYG2: (group enriched, 324987.5 Intensity)
- GYS2: (cell type enriched, 209273854.7 Intensity)
- H6PD: (group enriched, 180267451.0 Intensity)
- HAAO: (group enriched, 239838575.3 Intensity)
- HACE1: (cell type enriched, 12533070.9 Intensity)
- HACL1: (cell type enhanced, 12097347.9 Intensity)
- HAL (histidine ammonia-lyase): (group enriched, 36366878.2 Intensity)
- HAO1: (cell type enriched, 279965866.7 Intensity)
- HDAC3: (cell type enhanced, 16065671.8 Intensity)
- HDAC6: (group enriched, 35504934.9 Intensity)
- HDIP1: (group enriched, 79405.2 Intensity)
- HES7: (cell type enriched, 21071.1 Intensity)
- HEXD: (cell type enhanced, 1573531.2 Intensity)
- HGD: (group enriched, 188321495.8 Intensity)
- HMGCS1: (cell type enhanced, 26543630.1 Intensity)
- HMGCS2: (cell type enriched, 3921836178.2 Intensity)
- HNF4A: (group enriched, 1648222.6 Intensity)
- HNMT: (cell type enhanced, 41190318.5 Intensity)
- HPD: (group enriched, 423236363.9 Intensity)
- HPGD: (group enriched, 22447456.5 Intensity)
- HPN (hepsin): (cell type enhanced, 170241.1 Intensity)
- HSD11B1: (cell type enriched, 74802819.0 Intensity)
- HSD17B11: (cell type enhanced, 16740085.2 Intensity)
- HSD17B13: (cell type enriched, 486489130.6 Intensity)
- HSD17B14: (group enriched, 3211503.7 Intensity)
- HSD17B2: (cell type enriched, 36385625.1 Intensity)
- HSD17B4: (cell type enhanced, 632596340.4 Intensity)
- HSD17B6: (cell type enriched, 333809183.8 Intensity)
- HSD17B7 (hydroxysteroid 17-beta dehydrogenase 7): (cell type enhanced, 3164163.1 Intensity)
- HSD3B7: (group enriched, 978310.0 Intensity)
- IDH1: (cell type enhanced, 695964580.6 Intensity)
- IDI1: (cell type enhanced, 14238739.1 Intensity)
- ILRUN: (cell type enhanced, 1387139.7 Intensity)
- INHBC: (group enriched, 254403.4 Intensity)
- INS-IGF2: (group enriched, 6486276.6 Intensity)
- INTS14: (cell type enhanced, 828593.7 Intensity)
- IQGAP2: (cell type enhanced, 531931549.2 Intensity)
- IRF9: (cell type enhanced, 9899868.8 Intensity)
- ISG15: (cell type enhanced, 5649811.2 Intensity)
- ITGA9: (cell type enhanced, 584530.2 Intensity)

Gene class: Elevated expression in Hepatocytes (cell type (protein))
